Organism: Homo sapiens
Source: ChIP-Atlas target genes
Method: ChIP-seq peaks within 5 kb of the transcription start site, averaged over public experiments; at most 1,000 genes are listed

Genes ranked by mean peak score (1000):
MRPL34, DDA1, ABHD8, CXXC1, FRG2C, MRPL54, APBA3, LONP1, CATSPERD, MTCH1, POT1, OGDH, FLNA, EMD, TAF13, LRFN3, SAMTOR, CRKL, PRDM2, TMEM70, ELOC, CHADL, MTM1, ITGB1, TMEM91,
BRD2, MED25, FUZ, SLF2, CAPZA2, TFAP4, PSMD8, RPL18A, MMACHC, CCDC163, MXI1, ZNF473, VRK3, MRPS7, GGA3, UBN2, TBC1D10B, MYL11, TARBP2, MAP3K12, CBFA2T2, ZBTB40, L3MBTL2, DGCR2, SYNRG,
SMIM14, POLR3E, RAB11FIP3, PTBP1, ARID3B, CORO2B, RPRD2, SUFU, ACTR1A, THOP1, SGTA, RIMOC1, HSDL2, S1PR2, POMZP3, TCP11L1, PYCR2, HMGCL, ARHGAP39, GSE1, PNRC1, HDAC4, SF3B2, GAL3ST3, RPS11,
INTS9, HMBOX1, SEPTIN9, CSNK1G3, DCAF7, LLGL1, AKIRIN2, ROCK1, DGLUCY, VOPP1, ZNHIT1, PLOD3, ACSS1, MLEC, SCCPDH, ACSM6, CAMTA1, TSLIG3A, DDX21, TMTC4, DIXDC1, LPIN2, SIX5, MRPL24, TIMCC,
CHD6, CCDC90B, CCPG1, PIERCE2, PC, ENTREP1, PHLPP1, FXYD3, CHD2, TRIP4, PLBD2, ADGRA1, ID3, ARHGEF37, SLC5A3, MRPS6, RGR, LRIT1, CLIP1, C1QTNF1, GNG3, BSCL2, C1orf198, CREB3L2, DBT,
BCAR1, BDH1, SVIL, TNFRSF11B, COLEC10, CXXC5, KPNB1, DDX23, CDK2AP1, TRIM45, P4HA2, CHAC1, COLGALT1, PARP1, CORO7, FANCI, LACTBL1, WBP1L, HNRNPA3, YRDC, C1orf122, NDUFA6, PIP4P1, TMCC2, CEP192,
BIRC3, SH3BGRL, HMGN5, NOLC1, SETD5, CDK3, STARD7, CRB1, SPMAP2, KAT7, DNM3, TJAP1, NSG2, CORO7-PAM16, WBP4, ELF1, ZNF687, PTPRS, GUCY1B1, PLEC, NAA80, HYAL3, HYAL1, CYTH2, MCC,
SCHIP1, SUCO, SNTG1, TCF4, MAP2K6, EHF, ZBTB18, GPM6B, ZNF383, USP51, CDK5RAP2, ASPH, BORCS5, BFSP1, GABPA, ATP5PF, SPATA31F3, RBPJ, ZNF648, ARHGEF10L, MICAL2, DAZAP1, TOM1L2, DRC3, BMP8B,
POU2F1, KCNA2, TMPRSS9, ABCD3, WWTR1, STOX2, RUBCNL, RIMBP2, SETX, SGK3, PIKFYVE, BLM, SMAD3, H2AZ2, VPS9D1, ZNF781, ADPRS, PIGW, MYO19, KIAA1755, LIMCH1, TMEM116, ERP29, YTHDC1, SLC4A8,
APBB2, VAPB, AMZ2, HNRNPL, SUZ12, KMT5C, SNX30, PDLIM4, SHROOM1, RTKN, IL7R, RFESD, CHD9, CLASP2, UGP2, SPATA9, RHOBTB3, PAQR6, SMIM5, ATOSA, PAK1IP1, C6orf52, BORCS6, FBXO9, CILK1,
ABCB9, CXCR4, PTPN20, PPCDC, SALL4, CCNT1, ANKRD28, FAM43B, PREX2, MEF2D, GCSAM, NUDT2, INPPL1, LDHA, TMEM170B, OPRD1, DGKZ, ZDHHC22, CFAP20, GALNT6, PHLDA3, C16orf86, MAP6D1, SPAG9, CRCP,
ARHGAP18, TXK, PRELP, RASAL1, SLC13A3, DOCK7, CHAMP1, MAST2, ALLC, ARHGAP21, TLE3, MITF, PRDM10, NTMT2, CYTH1, OGFOD2, GAS7, ELK4, MAP3K7CL, GPSM2, TSKU, MAFA, HK1, VPS37B, TRAF4,
SLC6A9, NDUFA12, TIAM1, PDE4D, CD9, TBC1D14, ENPP6, EXT1, NIBAN2, HEMGN, RINL, WDTC1, HSPA12A, MARVELD1, MAPK8, SLFN13, MICAL3, GRIK4, FGD4, NEU4, PTGDR2, SLC1A5, NAALAD2, UCP2, HSPB3,
TRAPPC9, FAM240A, GAST, VXN, ISCA1, HPCAL1, BIRC7, SLC25A25, SH2D3C, SLC6A11, FRG2, THEMIS2, TPRKB, AGO3, HCFC2, GLT8D2, SPECC1, SLC35G2, SERPINB9, KLHDC8A, VPS4A, FAM163B, GYG2, NXPH3, FBXL17,
MOB4, GFI1B, KLHL21, TREM2, NREP, CUX1, ARHGEF3, SPZ1, FUBP3, ZBTB20, DLL4, TOP1, GSN, PPP1R1C, CIROZ, ANGPTL7, RTN4R, GJB1, GDF10, RAB3A, SPATA12, TUBA1A, SMR3A, GBX2, TECTB,
ST6GALNAC5, SLC15A3, PELATON, DPYD, NOXO1, GFER, FGF14, ENPP2, TANC1, SMIM38, SPATA13, LIX1, MTFP1, BCL9, PLCG2, MEF2C, CUEDC1, TIMM44, CPLX3, DNAJC12, EHD3, CAPN14, CACNB2, SLC35E2A, DDAH1,
TRIM2, DCPS, LNPEP, DNAJB2, CHD3, DOCK9, RAP1GAP, HIP1R, FAM110B, GPD1, ZNF736, WWP2, MTCH2, CRYGN, NR1H3, ACP2, PRR14, COX19, ABRA, HIVEP3, HAPLN2, SCARB1, ASNS, TMEM120B, TNFAIP6,
RFLNA, RTL9, PRDX1, ACOT7, OBSCN, UBAP1L, CCDC174, ZNF513, LPIN1, RIMS3, PSMB2, HADH, ATP5F1A, SLC10A7, ARSL, SH3BGR, TMEM222, PDZRN3, AK1, INKA2, GNE, MTMR7, UCK1, CDK8, ACSL1,
NIN, FSD1L, RAB30, RHOJ, DHX8, DACT3, KCNIP2, SGSM1, PANK4, MFAP4, DUSP22, CHST15, SERPINB8, KIF24, PRKACA, PLEKHH2, MIF4GD, SEPTIN8, RASGRP3, ZNF92, APOBEC3D, SORBS3, SMAD5, TECPR2, LNPK,
CINP, WDR82, ZBTB37, SENP2, SMPD1, SEMA5B, POLK, CERT1, PAXBP1, NFIB, GAS2L3, ZCCHC24, DPYSL3, RPS27L, ZNF354C, TBXAS1, LIPG, HIPK2, ABAT, RFX4, RFX1, THNSL1, TIPARP, RUFY3, SELPLG,
ST8SIA5, FGF19, LRRC37B, MAP1LC3B2, ZFAND6, CAPS, TMEM244, RASSF4, COL2A1, ZNF782, POMGNT1, KMT5A, IQCF6, ZFAND3, FARP1, STAT2, APOF, CADPS, PLCE1, LMAN2L, CAMK1G, NCALD, CNKSR2, GDF1, CERS1,
MBNL1, CPNE5, TRAK2, STRADB, CFAP54, ZNF749, TESPA1, FLJ44635, CLDN11, ANGPTL1, NDUFA5, OPTC, VGLL4, TMEM181, THNSL2, SPIN4, FOXP1, EIF4A3, KCNAB1, ZNF143, HSP90AB1, UBALD2, MED21, LIMA1, GARNL3,
DLG2, DUSP28, ANKMY1, RAI1, CHN2, PUS7, ATF7IP, TMCC1, SMIM19, SLC20A2, HAO1, TNN, CDRT15L2, IGF2BP3, TTLL7, SMAP2, GPR37, CSNK1D, KIAA0408, CMC2, LUC7L2, ZSCAN4, EMC3, PMEPA1, CPM,
ETV4, KCTD16, RIPOR3, SLC11A2, TBC1D16, TRMT61B, ALDH7A1, ADAMTSL2, NCKAP5L, BOD1L1, FBLN2, NDST1, CBX5, AGTPBP1, ZNF536, GUF1, G6PC2, CEP126, ANGPTL5, PYDC5, IFI16, PLAC1, C10orf71, PDS5B, MED9,
BHLHE22, URM1, SORBS2, INSM1, CCDC68, B3GALT2, TMEM39B, ANP32A, PSMC4, ZNF775, TRAIP, PRKAR1A, BMF, ANO4, FAM240C, MYL10, MAGEH1, NPSR1, SLC18A1, FOXN2, MYO18A, MTMR4, NRBF2, TBL1XR1, RMND1,
ETV5, DCPH1, PSD3, HNRNPA1, PLAAT5, KIN, ATP5F1C, ASXL2, B3GAT1, RPS24, TSTD2, NCBP1, LGALS3BP, EFCC1, CFAP92, HOXA3, KMT2A, ACLY, B3GALT5, HES5, FSCN1, KIF21A, HDAC11, PRCD, FLNC,
LTBP1, CHKA, ATP2B3, RBSN, ADAM23, SIN3A, APC, RBM17, BPTF, DOCK10, TBC1D30, USP30, SVOP, GMPR, NFAM1, CLDN20, ZNF564, C12orf42, CEP295, CCDC92B, NR4A1, KCNH2, COL20A1, PPP2R1A, GLT6D1,
SLC38A8, GMDS, MINDY2, RPL10, SASH1, SPATA6L, KDM8, FOXO6, PNISR, TET2, GDPGP1, CIB1, BEST3, ACVR1, ZNF324B, TOB1, DIPK1C, ANKRD6, AP3S1, LOC284898, FAM135B, ELAVL4, FEZ1, SCN2B, TP53I3,
DUSP6, SOBP, PDZRN4, PRDM8, EDDM13, FILIP1L, ZNF721, PIGG, TXNRD1, RAB4B, MIA, KBTBD12, UQCC2, AKR1E2, SMIM18, NFASC, POLDIP3, OSBPL8, AACS, RFX8, EIF3D, PRPF39, LAMA4, PCBP2, PLA2R1,
LTBR, APMAP, CCNI, RANGAP1, FUT8, LDHAL6B, RBFOX2, FDFT1, ENTPD6, ADCY5, RGL1, SRM, NDEL1, PPP1R17, ARSG, NMUR1, PCYT1B, PLA2G6, LZTS2, AFAP1L1, PPP2R3B, ZNF727, TNFAIP1, IFT20, CREBL2,
RBP7, EML6, ORC2, KLHL32, BCAS3, FBXO38, DUSP10, ABTB2, WDR27, C6orf120, ECE1, ALOX5AP, USPL1, HMGB1, FREM3, SFMBT1, SCNN1A, TTC36, TMEM25, TRMT61A, RTN4, DDX59, RPS26, SETDB2, CAB39L,
CNKSR3, MARS2, BIK, SFXN5, RPL34, TUT1, ADGRE5, NRTN, BBS12, PAPPA, SCARF1, RILP, WFDC2, SPON2, THBS2, TXN2, LCE1D, HJURP, KLF3, MORC3, HEYL, HES1, BRD4, INPP4B, FABP7,
TDRKH, ANK3, FRAT1, MTRNR2L1, OLIG1, YES1, IPCEF1, EZR, NET1, CNOT12, CDC42BPA, SGSM3, CAT, PGRMC1, PTPRN2, C5orf15, TACC1, ITIH6, RERE, RNASE8, THAP6, C8A, RIOK2, NAV1, C1QTNF3,
PLPP4, RIMKLB, ZNF843, DUX4, KEAP1, EBAG9, SYN3, SMARCD1, LMNA, DRC4, DBNDD1, URGCP, GABARAPL1, GLTP, TGM3, ARID4A, GPBP1, RAB8A, RSRP1, TTYH2, SMARCD2, ZNF140, ZNF37A, RCOR2, RPS29,
MEGF8, ROMO1, NFS1, SASS6, NUP35, MYT1, SCOC, BMP8A, TSPAN14, CCDC198, IDUA, FHL1, IGSF9B, SORT1, MYOG, ATP5F1B, SGCD, SPPL2B, LSM7, GAB2, ZMYND11, SLC35E2B, TMEM145, SLAIN1, CELF1,
ADAM12, SPACDR, FN3K, CYP2D6, CNBP, SSH2, NECAP1, ZHX3, CADM1, EIF4H, ARL4A, RAB3GAP2, RBMS3, NUMBL, VIM, GPR88, LAP3, CNEP1R1, JPH1, CCDC88A, DTHD1, UBE2G1, SULF1, SEMA3A, GAL3ST1,
SPATA4, TSEN34, MBOAT7, CPNE2, PRR12, EFCAB5, TNS1, FLRT3, TXNDC9, EIF5B, ODAD1, SLC38A12, NAT9, LRRC74A, PTPRD, CPNE8, KIF14, BOD1, EPHB2, PACSIN3, ZNF106, H4C15, H4C14, PDIA5, ADAM33,
OAZ3, MRPL9, TRAPPC6A, BLOC1S3, DBI, C2orf76, ANGPTL6, RPGRIP1L, FTO, C1orf174, DHRS11, CLDN14, HEPN1, MAGEF1, JMJD1C, MAP3K3, HRK, BCAR3, ST3GAL6, STK17B, ZNF121, FIBCD1, SLC35H1, ERCC6L2, TARBP1,
SGK1, PRICKLE2, BID, AATF, JOSD1, GTPBP1, ECSIT, RGL4, IRF2BP2, TMEM207, TET1, BCLAF1, ATP6V0A1, PDLIM2, PREP, PLEKHA6, TMEM178B, CDH20, GBF1, TMUB2, BCAN, RABGGTB, ANK2, MTHFD1L, GPR62,
FAM184B, SKIL, FAM107B, MAP1B, FARP2, RPH3A, DHDDS, RUNX1T1, CELF2, ATP2B1, USP6NL, URGCP-MRPS24, TUBB, MDC1, BANF2, MYADM, C2orf80, IER3IP1, MRTFB, SLIT1, GPD1L, EPB41L1, SLC25A19, BFSP2, MAP4K5

Factor: OLIG2 (oligodendrocyte transcription factor 2)
